Organism: Homo sapiens
Source: DISEASES (Jensen lab), knowledge channel; confidence from 1 to 5

Genes annotated directly (1):
- PRPH2 (peripherin 2): confidence 5, MedlinePlus

Genes annotated directly: confidence 5, MedlinePlus | confidence 4, UniProtKB-KW (19):
IMPDH1 SPATA7 AIPL1 IQCB1 RPE65 GDF6 USP45 RD3 NMNAT1 RPGRIP1 CRB1 KCNJ13 CRX CEP290 RDH12 GUCY2D LRAT LCA5 TULP1

Genes annotated directly: confidence 4, UniProtKB-KW (8):
- CNGA3 (cyclic nucleotide gated channel subunit alpha 3)
- IFT54 (intraflagellar transport 54)
- MYO7A (myosin VIIA)
- NPHP1 (nephrocystin 1)
- NPHP4 (nephrocystin 4)
- SDCCAG8 (SHH signaling and ciliogenesis regulator SDCCAG8)
- TUBB4B (tubulin beta 4B class IVb)
- WDR19 (WD repeat domain 19)

Term: Leber congenital amaurosis
A retinal disease that is characterized by nystagmus, sluggish or no pupillary responses, and severe vision loss or blindness.
Identifier: DOID:14791
Synonyms: congenital amaurosis of retinal origin; congenital retinal blindness; dysgenesis neuroepithelialis retinae; hereditary epithelial dysplasia of retina; hereditary retinal aplasia; heredoretinopathia congenitalis
Parent terms: is a physical disorder; is a retinal disease; is a Hereditary Eye Diseases
Child terms with annotated genes: Senior-Loken syndrome (6)
